heparanase activity
Rattus norvegicus, Gene Ontology annotations

Catalysis of the endohydrolysis of (1->4)-beta-D-glycosidic bonds of heparan sulfate chains in heparan sulfate proteoglycan.

Identifier: GO:0030305
Parent terms: is a hydrolase activity, hydrolyzing O-glycosyl compounds
Aspect: molecular function
Evidence codes: IDA direct assay; IEA electronic annotation; ISO sequence orthology

Genes annotated directly (1):
- Hpse (heparanase): contributes to, ISO | enables, IDA PMID:12077130; IEA; ISO

Shown not to apply (1):
- Hpse2 (heparanase 2 (inactive)): enables, ISO
